# Adenomatous polyp of colon

Organism: Homo sapiens
Source: Enrichr library DisGeNET
Set type: genes associated with a disease
Resource: https://www.disgenet.org

Genes (67):
- VANGL1 (VANGL planar cell polarity protein 1)
- UGT1A6 (UDP glucuronosyltransferase family 1 member A6)
- PDZK1IP1 (PDZK1 interacting protein 1)
- VDR (vitamin D receptor)
- FBXW7 (F-box and WD repeat domain containing 7)
- GSTP1 (glutathione S-transferase pi 1)
- RXRA (retinoid X receptor alpha)
- MIR503 (microRNA 503)
- CD44 (CD44 molecule (IN blood group))
- SMAD4 (SMAD family member 4)
- TIMP3 (TIMP metallopeptidase inhibitor 3)
- IGFBP3 (insulin like growth factor binding protein 3)
- BAG1 (BAG cochaperone 1)
- ODC1 (ornithine decarboxylase 1)
- KLK6 (kallikrein related peptidase 6)
- BCL2 (BCL2 apoptosis regulator)
- STAT3 (signal transducer and activator of transcription 3)
- GAST (gastrin)
- NME1 (NME/NM23 nucleoside diphosphate kinase 1)
- CYP2C9 (cytochrome P450 family 2 subfamily C member 9)
- NPM1 (nucleophosmin 1)
- COL11A2 (collagen type XI alpha 2 chain)
- CASP3 (caspase 3)
- RUNX1 (RUNX family transcription factor 1)
- SULF1 (sulfatase 1)
- PLA2G2A (phospholipase A2 group IIA)
- OGG1 (8-oxoguanine DNA glycosylase)
- FZD1 (frizzled class receptor 1)
- PLA2G5 (phospholipase A2 group V)
- AHCY (adenosylhomocysteinase)
- MIR182 (microRNA 182)
- PARP1 (poly(ADP-ribose) polymerase 1)
- CCR7 (C-C motif chemokine receptor 7)
- PPARD (peroxisome proliferator activated receptor delta)
- MUC1 (mucin 1, cell surface associated)
- TP53 (tumor protein p53)
- FSCN1 (fascin actin-bundling protein 1)
- GATA6 (GATA binding protein 6)
- FGFBP1 (fibroblast growth factor binding protein 1)
- FERMT1 (FERM domain containing kindlin 1)
- LRPAP1 (LDL receptor related protein associated protein 1)
- ING4 (inhibitor of growth family member 4)
- DKK1 (dickkopf Wnt signaling pathway inhibitor 1)
- HRAS (HRas proto-oncogene, GTPase)
- SPINT2 (serine peptidase inhibitor, Kunitz type 2)
- SULF2 (sulfatase 2)
- NOS2 (nitric oxide synthase 2)
- MGAT5 (alpha-1,6-mannosylglycoprotein 6-beta-N-acetylglucosaminyltransferase)
- HPGDS (hematopoietic prostaglandin D synthase)
- PTEN (phosphatase and tensin homolog)
- APC (APC regulator of Wnt signaling pathway)
- CCND1 (cyclin D1)
- ALOX5 (arachidonate 5-lipoxygenase)
- ANXA5 (annexin A5)
- CCKBR (cholecystokinin B receptor)
- LGR5 (leucine rich repeat containing G protein-coupled receptor 5)
- TIPARP (TCDD inducible poly(ADP-ribose) polymerase)
- PROX1 (prospero homeobox 1)
- CCAT1 (colon cancer associated transcript 1)
- FHIT (fragile histidine triad diadenosine triphosphatase)
- MECOM (MDS1 and EVI1 complex locus)
- KRAS (KRas proto-oncogene, GTPase)
- ERBB4 (erb-b2 receptor tyrosine kinase 4)
- TAS2R38 (taste 2 receptor member 38)
- TGFBI (transforming growth factor beta induced)
- TGFBR2 (transforming growth factor beta receptor 2)
- FZD5 (frizzled class receptor 5)
